VIPADENANT
Homo sapiens, DGIdb

Targets (4):
- ADORA3 (adenosine A3 receptor): inhibitor; GuideToPharmacology
- ADORA2B (adenosine A2b receptor): inhibitor; GuideToPharmacology
- ADORA1 (adenosine A1 receptor): inhibitor; GuideToPharmacology
- ADORA2A (adenosine A2a receptor): inhibitor; ChEMBL, GuideToPharmacology, TTD, TdgClinicalTrial
